Methionine adenosyltransferase I/III deficiency
Homo sapiens, Orphanet rare diseases and associated genes

A rare inborn error of metabolism characterized by persistently elevated serum methionine levels. Half of patients reported with MAT I/III deficiency, notably those with hypermethioninemia below 800 µM, have no CNS abnormalities and are clinically asymptomatic. However, individuals with higher levels might show evidence of central nervous system abnormalities, most notably hypo- or demyelination on brain MRI, as well as developmental delay and intellectual disability. Bad breath or a strong smell of urine and sweat may be noted in some patients.

Identifier: ORPHA:168598
Parent terms: is a Disorder of methionine cycle and sulfur amino acid metabolism; is a Neurometabolic disease; is a Rare syndromic intellectual disability without multiple congenital anomalies/dysmorphic syndrome

Associated genes (1):
- MAT1A (methionine adenosyltransferase 1A): disease-causing germline mutation(s), PMID:22951388
